Organism: Homo sapiens
Source: MSigDB 2026.2.Hs, GO cellular component

Members (15):
BAZ1A, BACC1, CECR2, RSF1, SMARCA1, BAZ2A, CHRAC1, BAZ1B, POLE3, RBBP4, BPTF, SMARCA5, RBBP7, LUZP1, HMGXB4

Gene list: GOCC_ISWI_TYPE_COMPLEX
ISWI-type complex
Exact source: GO:0031010
